Organism: Homo sapiens
Source: Harmonizome dataset HPO Gene-Disease Associations
Set type: phenotype
Association: gene-phenotype associations by mapping disease genes to disease phenotypes
Measurement: association by data aggregation

Genes (16):
- PTEN (phosphatase and tensin homolog)
- SDHC (succinate dehydrogenase complex subunit C)
- APC (APC regulator of Wnt signaling pathway)
- PRKAR1A (protein kinase cAMP-dependent type I regulatory subunit alpha)
- MEN1 (menin 1)
- H19 (H19 imprinted maternally expressed transcript)
- IDH2 (isocitrate dehydrogenase (NADP(+)) 2)
- SDHD (succinate dehydrogenase complex subunit D)
- CDKN1C (cyclin dependent kinase inhibitor 1C)
- IDH1 (isocitrate dehydrogenase (NADP(+)) 1)
- MDM2 (MDM2 proto-oncogene)
- TP53 (tumor protein p53)
- NSD1 (nuclear receptor binding SET domain protein 1)
- KCNQ1OT1 (KCNQ1 opposite strand/antisense transcript 1)
- CHEK2 (checkpoint kinase 2)
- SDHB (succinate dehydrogenase complex iron sulfur subunit B)

Set: neoplasm of the adrenal gland
A tumor (abnormal growth of tissue) of the adrenal gland. (Human Phenotype Ontology, HP_0100631)
Link: http://compbio.charite.de/hpoweb/showterm?id=HP:0100631
